Organism: Mus musculus
Source: miEAA, GO Annotations indirect mature

microRNAs (19):
- mmu-miR-1192
- mmu-miR-129-1-3p
- mmu-miR-129-2-3p
- mmu-miR-17-5p
- mmu-miR-290a-5p
- mmu-miR-292a-5p
- mmu-miR-301b-3p
- mmu-miR-3064-5p
- mmu-miR-3085-3p
- mmu-miR-3087-3p
- mmu-miR-3108-5p
- mmu-miR-342-3p
- mmu-miR-3470b
- mmu-miR-377-3p
- mmu-miR-380-3p
- mmu-miR-470-5p
- mmu-miR-495-3p
- mmu-miR-590-3p
- mmu-miR-669b-5p

microRNA set: 5'-3' RNA exonuclease activity (GO:0004534)
